# FOXC2 (forkhead box C2)

Organism: Homo sapiens
Source: ChEA3 tissue library, circulatory
Content: genes co-expressed with the factor in samples of this tissue

Co-expressed genes (300):
BGN, NR2F2, LINGO1, GATA3, ZNF467, GDF3, DLL1, ACKR4, MLLT1, AQP5, SERPINH1P1, GDPD5, APLNR, TLE3, PLTP, PDLIM1, RPL29P3, NPPC, SYNPO, DLGAP4, RTN4RL1, ELK3, PRR12, DAP, GJA4,
RTL8B, PIP5K1C, RPL13P12, ZNF362, MAGEH1, SCX, RP11-183G22.1, RPL28, TSPAN5, LTBP3, RFX1, AC107983.4, FOXP4, HOXA10-HOXA9, RNASE1, ADGRA2, INO80B-WBP1, ADGRL1, RP11-475C16.1, PRKACA, C1orf226, RP11-435I10.4, ZNF423, CMIP, RFK,
DEGS2, NKAIN2, KCTD12, SLCO2A1, ZBED3, ASS1P11, EEF1A1P22, SELENON, PCDHB7, SULF1, DYRK1B, C17orf58, RPSAP55, WWTR1, NRG1, BRD3, CROT, BCAM, CTC-260F20.3, RPSAP45, GAL3ST3, DYNC1I1, SKI, RP11-553P9.1, HAPLN3,
TRIM5, NFIC, TTYH3, RPL9P7, CIC, RPS15AP5, CMBL, GPR146, RAMP2, NFATC1, RPS3AP43, RPL29P12, GS1-184P14.2, PIK3C2B, EEF1A1P24, ZMIZ2, ERF, GORASP2, RPS26P31, MLXIP, ADAMTS18, SH3GL1, GRIK5, GATA2, RBP1,
EMCN, ATN1, UBE2R2, CHERP, PRMT2IP, TGFB1, RP11-188I24.1, MARK4, AGBL5, EEF1A1P13, RP11-159H3.1, AC016894.1, B3GNT3, MYCL, ZNRF1, EHD2, RPL21P75, FOXC1, EEF1A1P29, EBF4, PTMS, PCGF2, CTD-2192J16.22, EPAS1, SLC5A2,
PLAGL2, ZMAT3, EIF4A1P7, RPS28, FIGNL2, ALDH1A2, AC004057.1, PLVAP, EEF1A1P33, FGD1, WIZ, MYRIP, WASF1, COL23A1, MBOAT7, JPH3, MFAP2, RP4-706A16.3, FAM222B, ACTG1P12, BRD4, AC073072.7, RPS10P28, FAM78A, RP11-468E2.2,
RPL7P26, MIMS3P, ITLN1, RP11-439L8.2, HOXA11, PRCC, RPL10P1, RPS4XP22, SLC25A6, PSKH1, CPLX1, RP11-745A24.2, GRPR, MBD6, PROCR, NPRL3, AC111200.7, MDK, HOXA5, RAB14, RAVER1, CARM1, ARHGAP23, NREP, BANF1P3,
JPH4, TMEM214, CNOT3, MMP15, ULK1, AP000281.1, FBRSL1, KHSRP, SF3A2, MGRN1, MEX3A, SUFU, MIDN, KCND1, ZNF358, PBX2, PCBP1, HNRNPUL1, SOX4, RP11-7D5.2, MARCKSL1, DNAJC4, AHDC1, C5orf24, RPL5P9,
LRFN3, VWCE, OR5AK4P, ZBTB7A, PRICKLE1, TSPAN18, RPL5P18, RP11-574K11.31, RPL3P2, RPL36A-HNRNPH2, NHERF2, LDLRAD3, RAB6B, EEF1A1P19, ADAMTS7P1, FAM89B, CLPTM1, SAMD1, RUNX1T1, CAMK2N1, RARA, ATP6V0C, B4GALT5, DNAJC30, REC8,
SHANK3, RTF1, FSCN1, ACTN4P1, RP11-564A8.4, ACKR3, DAB2IP, SOX12, EEF1A1P4, ATXN2L, HM13, CPXM1, FLI1, PXN, TMEM79, RPLP0P6, MAPRE2, RPL5P27, KRT35, ST8SIA6, HOXA4, TGM2, GRAMD1A, MED15, MMP24,
UBE2Q1, PLXNB3, PIAS3, RPL17P26, CYYR1, RP11-10D7.5, BAHD1, RPL29P7, ADAMTS7, DMTN, RNF44, RP11-219G10.1, TSPYL4, SLC45A3, LARP1, RPS26, EEF1A1P12, CLEC3B, MN1, TNPO2, PDE9A, MAFB, CNN2P4, RP1-292B18.1, GPER1,
TMEM150A, TMCC3, ITGB4, CREB3L2, PRR14, TMEM127, P2RY11, CRTAC1, HOXA7, CASKIN2, ATAT1, LIX1L, SNX22, MARVELD1, RPLP1, CCDC92, UQCRFS1P1, APOBEC1, FCGRT, RPL5P5, PRAF2, NOP53, SNX19P3, PRAG1, POM121
